Organism: Danio rerio
Source: Alliance of Genome Resources disease annotations
Evidence codes: IEA electronic annotation

Associated genes (5):
- mbl2 (mannose binding lectin 2): implicated via orthology, IEA based on MBL2 (Hsa)
- hbl1 (hexose-binding lectin 1): implicated via orthology, IEA based on MBL2 (Hsa)
- si:ch211-241b2.5 (si:ch211-241b2.5): marker via orthology, IEA based on CD274 (Hsa)
- hbl2 (hexose-binding lectin 2): implicated via orthology, IEA based on MBL2 (Hsa)
- hbl4 (hexose-binding lectin 4): implicated via orthology, IEA based on MBL2 (Hsa)

Disease: cryptococcal meningitis
A fungal meningitis that has material basis in Crypococcus fungal infection.
Identifier: DOID:0080159
Synonyms: cerebral cryptococcoses; Cerebral Cryptococcosis; Cryptococcal Meningitides; Granulomous Cerebral Cryptococcoses; Granulomous Cerebral Cryptococcosis; Toruloma
Parent terms: is a fungal meningitis; is a cryptococcosis
